Mouse Motor Cortex-cluster-Rspo1+ Layer 5 Glutamatergic Neuron, Intratelencephalon-Projecting 1
Mus musculus, Enrichr library Azimuth 2023

Set type: marker genes of a cell type
Resource: https://azimuth.hubmapconsortium.org/

Genes (9):
Brinp3, Cdh12, Cux1, Cux2, Galntl6, Lingo2, Ncam2, Prr16, Rspo1
